microRNA set: KB-1269D1.8
Species: Homo sapiens
Database: miEAA, NPInter mature

microRNAs (4):
hsa-miR-4676-3p hsa-miR-892c-3p hsa-miR-452-3p hsa-miR-665
